Organism: Homo sapiens
Source: miEAA, NPInter mature

microRNAs (2):
hsa-miR-138-1-3p, hsa-miR-615-3p

microRNA set: PHKG2
